# alpha9-beta1 integrin-vascular cell adhesion molecule-1 complex

Organism: Sus scrofa
Source: Gene Ontology annotations
Aspect: cellular component
Evidence codes: IBA biological aspect of ancestor; IEA electronic annotation

A protein complex that consists of an alpha9-beta1 integrin complex bound to vascular cell adhesion molecule-1.

Genes annotated directly (1):
- VCAM1 (vascular cell adhesion molecule 1): part of, IBA; IEA

Identifier: GO:0071065
Parent terms: is a plasma membrane protein complex
